Organism: Homo sapiens
Source: ChEA3 tissue library, urinary
Content: genes co-expressed with the factor in samples of this tissue

Co-expressed genes (300):
PRDM6, CACNB4, SOX5, EPHA6, DMD, TIAM2, TMOD2, TTLL7, POPDC1, PPFIA2, AFG1L, EPHA3, SLMAP, HACE1, TTN, AKAP6, CADPS, CORIN, LDB3, NBEA, RALGAPA1, RPGRIP1L, GOLGA8J, GAPVD1, PTCD2,
EDRF1, STRN3, RAPGEF6, MMS22L, STXBP4, SEPTIN7P2, STXBP5L, XRCC2, GARNL3, DNM1P51, AC013461.1, RP11-95P9.1, HYKK, WDR7, PDE3B, SATB2, RPS6KL1, USP37, ARHGEF26, HSPA4L, CEP85L, LRP2BP, EVI5, NAV3, DGKB,
ZNF233, KCNMB1, RPS6KB1, AFG2A, HERC2P4, ZNF546, ST7L, NRXN1, REV3L, DENND6A, C8orf34, DGKE, UBE3D, CNOT4, RUNX1T1, SCAND3P1, XKR4, PTBP2, B3GAT2, RBM26, CLASP2, FAM184A, TLK2, PPP1R12A, FAXC,
CEP112, APC, ZNF519, NFIA, GID4, ZNF529, NCOR1, CDH8, SLC1A2, GOLGA2P11, TBC1D32, CTC-281F24.3, PAPOLB, EFL1P1, LRRC7, ELMO1, CA5B, ZFX, RP11-226E21.4, LRRC74B, GRID1, COLEC12, TMEM78, MBD5, ARHGAP20,
EBF3, SNX29P2, ZNF346, FOXL2NB, PRMT1P1, MPHOSPH9, DHX57, ZNF200, SLC8A3, SCRN3, PRDM5, OPRM1, HCFC2, MED12L, TTC5, TXLNB, PUS7L, CEP43, MAGI3, ZNF782, PDLIM3, RP11-849H4.2, SCAPER, GTF2H2, CEP57L1,
ZYG11A, RYR2, ZNF583, SYCP2L, SLITRK5, METTL15, BEST1, OSBPL6, YAF2, STRC, LONRF2, LINC00933, ZC3H12B, NIM1K, ZC3H14, STARD9, WNT2B, RANBP17, ZNF273, PIAS2, DOCK7, PALS2, SHPRH, MOBP, RUNDC3B,
FAM151B, MEF2C, NVL, SMYD1, AK9, TRDMT1, KIF1B, RNF217, RP11-504P24.3, RP11-646I6.3, PAXIP1, AC007040.11, FERRY3, NUBPL, CEP126, TADA2A, CDC27, AC156455.2, ASXL3, PCSK6, OTOA, TAC4, ARL10, CSPG4P12, TAF1L,
SCAI, RP11-415I12.2, IRAK1BP1, WDR17, TUT4, ZNF19, GALR1, MCM9, LRRC49, ANKRD44, EEF2K, ZNF774, ACTG1P9, ZNF568, GIGYF2, TNR, RP11-327P2.7, LPO, ZNF280C, RP11-382D8.5, SYP, RP11-176H8.1, KIF6, ZNF891, RD3,
PDE5A, CRYBB2P1, B3GALNT2, ANKLE1, RNF125, ZNF678, TSPAN19, CNTLN, SCN7A, ADGRF2P, ZFHX4, COL19A1, VSTM2A, DDX19A, NDST4, MTARC1, WFDC1, NAA25, YTHDC2, POLK, KCNB1, CNOT10, PAPOLG, ADRA1A, RP11-673D15.9,
CCDC141, UBR1, RPH3A, RYR3, FAT3, RP11-726G1.1, FER, GLB1L3, ZNF236, PCDH9, SBF2, RRN3P1, GLRA2, CDON, PNLIPRP1, CCDC38, MTO1, GARRE1, FBXW10, NPM1P37, AC073065.3, AFF2, UBR3, BRCC3P1, ZNF225,
HOXB13, PYGM, SYNPO2L, ESCO2, TTBK2, FANCM, KHDC1, DISC1, TTF2, CAMK4, LINC00680, MYCBP2, CTNNA3, ANAPC5, ZRANB3, MEIOC, RUFY2, ATAD2B, CCDC150, MRRF, NHLRC2, FRRS1L, EGFEM1P, ULK2, WHAMMP3,
SGCD, MCM8, SLC35D4, DET1, LHFPL5, FRMPD3, CSMD3, R3HDM2P1, KCNA2, UNC45B, NEB, CDC42BPA, PBRM1, SMIM8, RAD54L2, RAD51C, TRPM7, TBX4, RSL24D1P3, TTC7B, R3HDM1, SLC16A6P1, TMEM161B, ERCC6L2, ZNF470

Transcription factor: FOXP2 (forkhead box P2)
